FMC1 (Homo sapiens): relations recorded in curated interaction databases

FMC1 interacts with ABHD10 (BioGRID) [PMID 33961781]; ACAD9 (BioGRID) [PMID 32877691]; ATP5F1A (BioGRID) [PMID 27499296]; ATP5F1C (BioGRID) [PMID 27499296]; ATP5F1E (BioGRID) [PMID 27499296]; ATP5PB (BioGRID) [PMID 27499296]; ATP5PD (BioGRID) [PMID 27499296]; ATP5PO (BioGRID) [PMID 27499296]; ATPAF2 (IntAct/BioGRID) [PMID 27499296, 28514442, 33961781]; C1QBP (BioGRID) [PMID 27499296]; CALM1 (BioGRID) [PMID 33961781]; CALM2 (BioGRID) [PMID 33961781]; CALM3 (BioGRID) [PMID 33961781]; CALML3 (BioGRID) [PMID 33961781]; CAMSAP2 (BioGRID) [PMID 34079125]; CHCHD2 (BioGRID) [PMID 27499296]; CLEC4D (BioGRID) [PMID 34709727]; CLEC4E (BioGRID) [PMID 34709727]; CLPP (BioGRID) [PMID 31056398, 32628020]; CLPX (BioGRID) [PMID 27499296]; COX4I1 (IntAct/BioGRID) [PMID 26186194, 28514442]; CTSL (BioGRID) [PMID 34709727]; CYCS (BioGRID) [PMID 27499296]; DLD (IntAct/BioGRID) [PMID 26186194, 28514442, 33961781]; FECH (IntAct/BioGRID) [PMID 28514442, 33961781].
FMC1 interacts with FHIP1A (IntAct) [PMID 34882091]; FHIP2B (IntAct) [PMID 34882091]; GIP (BioGRID) [PMID 33961781]; GRPEL2 (IntAct/BioGRID) [PMID 26186194, 28514442, 33961781]; HNRNPH1 (BioGRID) [PMID 26760575]; IFITM1 (BioGRID) [PMID 34709727]; IFITM3 (BioGRID) [PMID 34709727]; KLHL22 (IntAct/BioGRID) [PMID 28514442, 33961781]; LIG3 (IntAct/BioGRID) [PMID 26186194, 28514442]; LMBR1L (BioGRID) [PMID 31073040]; MCCD1 (BioGRID) [PMID 33961781]; MDH2 (BioGRID) [PMID 32877691]; MGST3 (IntAct) [PMID 29568061]; MRM1 (BioGRID) [PMID 29568061]; MRPL46 (BioGRID) [PMID 27499296]; MRPL57 (BioGRID) [PMID 27499296]; MTIF2 (BioGRID) [PMID 32877691]; MTRES1 (BioGRID) [PMID 32877691]; MTRF1 (BioGRID) [PMID 32877691, 33961781]; NDUFA8 (BioGRID) [PMID 27499296]; NDUFAB1 (BioGRID) [PMID 27499296]; NDUFV1 (BioGRID) [PMID 27499296]; NHLRC2 (BioGRID) [PMID 30397336]; NT5DC2 (BioGRID) [PMID 27499296]; OXCT1 (BioGRID) [PMID 27499296].
FMC1 interacts with OXLD1 (IntAct/BioGRID) [PMID 26186194, 28514442, 33961781]; PDK1 (IntAct/BioGRID) [PMID 29568061]; PMPCA (BioGRID) [PMID 27499296, 32877691]; PMPCB (BioGRID) [PMID 27499296]; POLDIP2 (BioGRID) [PMID 27499296]; S100A2 (BioGRID) [PMID 33961781]; S100A6 (BioGRID) [PMID 33961781]; SLC1A1 (IntAct/BioGRID) [PMID 28514442]; SLC25A51 (BioGRID) [PMID 27499296]; SNAP29 (BioGRID) [PMID 27499296]; SNRNP70 (BioGRID) [PMID 29802200]; SSBP1 (BioGRID) [PMID 32877691]; SSH3 (IntAct/BioGRID) [PMID 28514442, 33961781]; STOML2 (BioGRID) [PMID 27499296]; TFAM (BioGRID) [PMID 32877691]; TMPRSS2 (BioGRID) [PMID 34709727]; TRIM25 (BioGRID) [PMID 29117863]; TRIM67 (BioGRID) [PMID 36215168]; TRMT61B (IntAct/BioGRID) [PMID 29568061]; TSFM (BioGRID) [PMID 32877691]; TUFM (BioGRID) [PMID 32877691]; WWP2 (BioGRID) [PMID 31048545].